Skin - Adipocytes (Skin) (cell type enriched in tissue)
Homo sapiens, Human Protein Atlas

Genes (32):
- ABCD2 (ATP binding cassette subfamily D member 2)
- ADIPOQ (adiponectin, C1Q and collagen domain containing)
- ANGPTL8 (angiopoietin like 8)
- AQP7B (aquaporin 7B)
- ASPNAT (aspartate N-acetyltransferase)
- C14orf180 (chromosome 14 open reading frame 180)
- CIDEC (cell death inducing DFFA like effector c)
- G0S2 (G0/G1 switch 2)
- GLYAT (glycine-N-acyltransferase)
- GPAM (glycerol-3-phosphate acyltransferase, mitochondrial)
- GYG2 (glycogenin 2)
- GYS2 (glycogen synthase 2)
- HCAR1 (hydroxycarboxylic acid receptor 1)
- HEPACAM (hepatic and glial cell adhesion molecule)
- KCNIP2 (potassium voltage-gated channel interacting protein 2)
- LEP (leptin)
- LGALS12 (galectin 12)
- LIPE (lipase E, hormone sensitive type)
- LPL (lipoprotein lipase)
- MLXIPL (MLX interacting protein like)
- MRAP (melanocortin 2 receptor accessory protein)
- MTARC1 (mitochondrial amidoxime reducing component 1)
- PCK1 (phosphoenolpyruvate carboxykinase 1)
- PFKFB1 (6-phosphofructo-2-kinase/fructose-2,6-biphosphatase 1)
- PLIN1 (perilipin 1)
- PLIN4 (perilipin 4)
- PPP1R1A (protein phosphatase 1 regulatory inhibitor subunit 1A)
- RBP4 (retinol binding protein 4)
- SLC19A3 (solute carrier family 19 member 3)
- SLC7A10 (solute carrier family 7 member 10)
- SPX (spexin hormone)
- TRARG1 (trafficking regulator of GLUT4 (SLC2A4) 1 (gene/pseudogene))
